Organism: Homo sapiens
Source: Probes & Drugs

Targets (8):
- BLM (BLM RecQ like helicase): biochemical pActivity 4.05
- CHRNA10 (cholinergic receptor nicotinic alpha 10 subunit): antagonist
- CHRNA3 (cholinergic receptor nicotinic alpha 3 subunit): antagonist; drug target
- CHRNA4 (cholinergic receptor nicotinic alpha 4 subunit): antagonist
- CHRNB4 (cholinergic receptor nicotinic beta 4 subunit): antagonist; drug target
- LMNA (lamin A/C): biochemical pActivity 4.45
- NFO: biochemical pActivity 4.9
- PMP22 (peripheral myelin protein 22): biochemical pActivity 4.77

Compound: PENTOLINIUM
